microRNA set: dipeptide transport (GO:0042938)
Species: Mus musculus
Database: miEAA, GO Annotations indirect mature

microRNAs (4):
mmu-miR-875-5p, mmu-miR-362-5p, mmu-let-7b-5p, mmu-miR-875-3p
